Organism: Homo sapiens
Source: Harmonizome dataset DISEASES Curated Gene-Disease Association Evidence Scores
Set type: disease
Association: gene-disease associations by integrating evidence from manual literature curation
Measurement: association by literature curation

Genes (8):
- PCDH15 (protocadherin related 15)
- USH2A (usherin)
- USH1G (USH1 protein network component sans)
- USH1C (USH1 protein network component harmonin)
- ADGRV1 (adhesion G protein-coupled receptor V1)
- MYO7A (myosin VIIA)
- CLRN1 (clarin 1)
- CDH23 (cadherin related 23)

Gene list: usher syndrome
A syndrome characterized by a combination of hearing loss and visual impairment. (Human Disease Ontology, DOID_0050439)
